Organism: Homo sapiens
Source: Enrichr library Rummagene transcription factors
Set type: gene sets mined from supplementary tables of open-access papers
Resource: https://rummagene.com/

Genes (94):
ABCD1, ABCG4, ABHD6, AMDHD1, ANKS1A, APLP2, ARHGAP31, ASB7, BEND5, CASC3, CCDC57, CDADC1, CEP350, CHST15, CLCF1, CMTM7, COLQ, CPEB3, CREB3, CXCL1, CXCL2, CXCL3, DAXX, DHRS3, DHX40,
DYNLT2B, DYRK3, EAF1, EHBP1L1, ELF2, EMP3, ENTPD7, EVA1C, F11R, FAM107B, FAM8A1, FAS, FOS, GFPT2, GLRB, GOLGA5, HEPACAM2, HMGCL, IPPK, ITPRID2, ITPRIP, KANK3, L3HYPDH, LGALS8, MCAM,
MED17, MEPCE, METTL6, MGAT4A, MSN, MYH14, NHSL1, NMNAT3, PAG1, PANX1, PLEKHG5, PLEKHJ1, POLB, PTH1R, PTPA, RAB5IF, RAB9A, RNASE10, RO60, RPIA, SIGLEC14, SIGLEC5, SLC22A4, SLC26A9, SLK,
STAMBP, STXBP3, SYNGR2, TCEANC2, TIMP1, TNFRSF1B, TNFRSF21, TUB, TULP4, TUT7, UHRF2, WASL, WDR19, ZCCHC8, ZCWPW1, ZDHHC17, ZMIZ2, ZNF281, ZNF687

Gene list: PMC8020666-pnas.2015855118.sd05.xlsx-LPS 4 AAM-Ensemble Gene Id IRF6
Study: PMC8020666
